Relations of Homo sapiens REXO1 in curated interaction databases, through Pathway Commons

REXO1 interacts with AP2M1 (IntAct/BioGRID) [PMID 26186194, 28514442, 33961781]; DGCR6 (BioGRID) [PMID 33961781]; ELAVL1 (BioGRID) [PMID 19322201]; ELOA (BioGRID/HPRD) [PMID 12943681, 33298525]; H3-4 (IntAct/BioGRID) [PMID 30021884]; KNG1 (BioGRID) [PMID 12943681]; PAFAH1B2 (IntAct/BioGRID/HPRD) [PMID 16169070]; RLIM (BioGRID) [PMID 22596162]; RPS27A (BioGRID) [PMID 30021884]; SLX4 (BioGRID) [PMID 37071664]; SSRP1 (BioGRID) [PMID 35271311]; TCEA1 (HPRD) [PMID 12943681]; TOP3B (BioGRID) [PMID 35748872]; UBA52 (IntAct/BioGRID) [PMID 30021884]; UBB (BioGRID) [PMID 30021884]; UBC (BioGRID) [PMID 30021884].